GO term: citrate secondary active transmembrane transporter activity
Species: Aspergillus nidulans FGSC A4
Database: Gene Ontology annotations
Description: Enables the transfer of citrate from one side of a membrane to the other, up its concentration gradient. The transporter binds the solute and undergoes a series of conformational changes. Transport works equally well in either direction and is driven by a chemiosmotic source of energy. Secondary active transporters include symporters and antiporters.
Identifier: GO:0071913
Synonyms: citrate carrier activity
Parent terms: is a tricarboxylate secondary active transmembrane transporter activity; is a citrate transmembrane transporter activity
Child terms with annotated genes: citrate:2-oxoglutarate antiporter activity (1)
Aspect: molecular function
Evidence codes: IBA biological aspect of ancestor

Genes annotated directly (2):
- ANIA_03461 (putative mitochondrial tricarboxylate transporter (Ctp)): enables, IBA
- ANIA_05298 (uncharacterized protein): enables, IBA

Further genes annotated to more specific terms (1):
- ANIA_08274 (putative mitochondrial DNA replication protein (Yhm2))
